# ZNF552 (zinc finger protein 552)

Organism: Homo sapiens
Source: ChEA3 tissue library, muscle
Content: genes co-expressed with the factor in samples of this tissue

Co-expressed genes (300):
ZNF814, ZNF407, ZNF587B, TNRC6B, INO80D, ZNF44, ASH1L, GPATCH2L, MPV17L, MDM4, KMT2C, RC3H1, RALGAPA1, ZNF782, LCOR, SPATA31G1, CARINH, ARID1B, N4BP2L2, BAZ2B, UBN2, ZC3H6, NCOR1, VPS13D, HYCC2,
USP31, DMD, LRRC37A2, ZNF808, BRD10, EPC1, MTPAP, SPDYE16, ZNF586, ARL17B, WDR7, RP11-1023L17.1, AFF1, ZNF250, RRP8, TAS2R30, LRRC37B, PIAS2, RP11-274B21.1, LNPEP, TAC4, LONP2, AKAP9, ZBTB20, SMG1P1,
PCF11, ELF2, NHLRC2, ATXN7, ARIH1, GIGYF2, LRCH3, TTN, ZNF91, DNHD1, LRIG2, POLR2J3, SUGT1, ESR2, HMBOX1, BCLAF3, BTBD18, GANC, SUZ12P1, ZNF573, MLANA, RALGAPA2, PLEKHM3, MAPKAPK5, ACOX1,
RP11-252A24.2, ZNF652, NAA25, ATAD2B, TRMT44, BRWD1, ZNF776, ANKRD26, ZNF780B, NRDE2, NFIA, CEP350, PCDHGA8, ZNF546, TSPYL6, ZNF264, KANSL1, TCP11L2, MDN1, HSPBAP1, PHC3, RBM15, PDE4D, ZNF460, TNRC6C,
ATXN1, INSR, RP11-454F8.2, SLC60A2, PPARGC1B, CIITA, CCDC66, ZNF638, ADAM20, SMG1, NPIPB4, ANKRD12, SMG1P5, GAPVD1, MED28, UHRF2P1, EXOSC6, SETD2, ZNF33A, ANKAR, BMS1P1, AP3B2, FANCC, TTBK2, TTC23,
ACAP1, DPH6, USP15, SNX29P2, TMEM14EP, TAF1, SLC25A16, LMTK2, PPP6R3, CH17-472G23.4, MED13, ZNF721, RORA, KAT6A, OTUD7B, RIF1, KANSL1L, RREB1, RP11-568K15.1, DDX50P1, VPS13C, NSUN4, PCDHGB8P, VPS13A, CRYBG3,
CXCR6, RP11-213G2.3, ABCA5, RAB21, CHD2, RICTOR, BPTF, ZBTB16, ZNF791, SYNE2, SLC52A1, C6orf163, RP11-9J18.1, CNOT4, PCM1, KRT18P31, HELZ, ZNF233, CLMN, MRRF, TUT4, ZBTB37, NUDT13, HOOK3, RP11-157K17.5,
FBXL20, SFXN5, CDKAL1, ITIH6, MED13L, CSPP1, ARK2N, SMIM8, GPR18, CFLAR, AC004076.7, DIP2C-AS1, SHPRH, AP000347.2, COA1, TET2, CENATAC, SMG1P3, RP11-453N18.1, ELK4, HLA-DPB2, AKAP6, BLTP1, MBD5, CPEB4,
ATP8A2P2, ZNF587, ATOSA, UBR2, ZNF548, USP24, AC092881.1, NOL9, TDRD3, SLC51A, VPS53, STX17, SPPL2A, MFSD1P1, DDX18P5, CTD-2026D20.3, HERC2, FHIP1A, PKD2L2, SECISBP2, ZBTB25, CTD-2265D6.2, SLMAP, USF3, ANKRD36,
ZNF236, SOX6, LINS1, RSKR, GOLGA4, CTD-2540L5.9, KAT6B, KIAA1217, AKAP13, ZZEF1, ZNF101P2, PRDM2, ZBTB43, ZNF154, SMG1P4, SSH2, RP11-315D13.1, SPG11, HNRNPRP1, CLIP1, KIF27, BIRC6, SETBP1, MGA, ZNF564,
HECTD1, ZNF383, WDR33, RNPC3, METTL25, DLEU1, RP11-397P13.6, TRIM13, POLR2J2, ZXDC, ATG2B, NEB, AC002366.3, HERC1, XPNPEP3, QRSL1P3, NME9, USP54, PCNX1, CENPC, RP5-1021I20.4, TAS2R64P, ZNF280D, RLIMP1, ZNF235,
FAM193A, SVIL, ADGB, RCL1, SCAF8, CROCCP3, PRSS48, ZNF440, DIAPH2, KPNA6, RP11-176H8.1, SNX27, TULP4, VCPIP1, UBE3A, TAS2R18P, RNF169, HNRNPA1P76, TAMM41, P2RX5-TAX1BP3, PEX1, PCCA, AGO3, CMYA5, RRN3P3
